Organism: Saccharomyces cerevisiae S288C
Source: Alliance of Genome Resources disease annotations
Evidence codes: IEA electronic annotation

Associated genes (1):
- TOM1 (E3 ubiquitin-protein ligase TOM1): implicated via orthology, IEA based on HUWE1 (Hsa)

Disease: syndromic X-linked intellectual disability Turner type
A syndromic X-linked intellectual disability characterized by moderate to severe intellectual deficit in boys and moderate intellectual deficit in girls, macrocephaly, and holoprosencephaly present in some cases that has material basis in mutation in the HUWE1 gene on chromosome Xp11.22.
Identifier: DOID:0060811
Synonyms: Brooks-Wisniewski-Brown syndrome; HUWE1-related condition; JMS; Juberg-Marsidi mental retardation syndrome; Juberg-Marsidi syndrome; mental retardation and macrocephaly syndrome
Parent terms: is a syndromic X-linked intellectual disability; is a X-linked recessive disease; is a syndrome; is a Facies; is a Macrocephaly; is a Growth Disorders; is a Muscle Spasticity
